# UGAGGAG

Organism: Mus musculus
Source: miEAA, miRBase Seed family mature

microRNAs (1):
- mmu-miR-6981-5p
